Transcription factor: NFE2 (nuclear factor, erythroid 2)
Species: Homo sapiens
Database: ChEA3 tissue library, cervix
Content: genes co-expressed with the factor in samples of this tissue

Co-expressed genes (300):
ACER1, MOG, SDR16C6P, RBMY2FP, TRAT1, RP11-925D8.3, VNN2, CD300A, CD2, SVBP, CSF2RB, DNAAF11, FABP1, ZNF467, LST1, CSF3R, MNDA, ISLR2, APOBR, NDUFA7, RP11-445P17.5, CDH15, CCR6, S100Z, IFITM2,
SLC19A4P, MTND6P9, RP11-440K22.1, CNPY1, KRT8P25, CXCR2, EVI2B, FGF22, DMBT1L1, REG4, C1orf167, KLRB1, DEFA1, ZSCAN16, AC092569.2, IRAG2, FCER1A, TTLL2, LGALS4, AMZ2P1, CXCR2P1, CMTM2, RP11-193E15.4, ZNF302, NCALD,
CD3D, AC007906.1, CKLF, KCNH7, MARCHF2, SELL, PRAM1, RP11-229M1.2, HLA-DOB, FUT6, CYSTM1, GPR18, PRRG3, PRR29, APOOL, FASLG, RP11-476B13.2, CIDECP1, GPM6A, AC110926.4, EEF1AKMT1, STX8, C1QTNF2, GPR171, IGSF11,
ARHGAP9, MVB12A, DPEP2, COMMD3, SLAMF6, ITGA10, MTND4P30, GCA, TMEM71, ILDR2, AC019181.3, CLEC7A, GZMA, IL22, HS3ST1, CLEC2B, CPPED1, NAMPTP1, FAM229B, MRPL18, RP5-827C21.1, GMFB, FYB1, TATDN1P1, CDH17,
GMFG, LILRA5, OTUD1, TNFRSF10C, RGS2, ORM1, DRC5, LCMT2, S100A7, SCNM1, ALOX5AP, RAX2, SH2D1A, FRMD1, DNAH3, IL1R2, PROK2, NXNL1, SH2D1B, PILRA, AC016712.1, ACP7, FCGR3B, SHROOM4, ZNF812P,
RP11-118F2.2, AC005300.5, RP11-119H12.1, EAF2, RNASET2, RP11-157G21.2, JMJD7, MIOX, IAPP, CFAP300, RPLP1P6, CTB-167G5.6, QPCT, MTND3P12, NR1I3, RP13-93L13.2, FGR, RP11-548H18.2, HBB, CHMP2A, MMP25, CYP3A43, TRBC1, FABP7, FLI1,
LAIR2, PHACTR1, ANKRD30BP2, NCF4, DEFA3, ZNF396, CIRSR, IQCK, RP11-289K10.1, CFAP221, CWC25, GLT1D1, H3-3B, CA1, TMPPE, BID, AC104076.2, MEFV, SLC7A9, RP11-687F6.4, SULT1C4, UBXN10, S100A7A, DTHD1, RPL36AP13,
CXCR1, PPP1R42, LYL1, PTPRC, COQ7, MRPL21, IL2RB, MPPE1, LSM10, LRRC37A11P, ELP4, CASS4, WASF4P, SRGN, SCLT1, ATP5PDP1, DPY30, KRT8P10, SPRR2D, GLRX, CMC1, S100B, FERMT3, RPL13AP2, RPS6P25,
GIMAP7, RPS6P20, ITM2A, RP4-612B18.1, RP11-327P2.7, RP11-444E17.6, OSTF1, VPREB3, RP11-234N17.1, RP11-428L21.2, TRGC2, RP11-208P4.1, HPGD, CPN1, TRAF3IP3, ITLN1, ST8SIA4, CTD-2521M24.4, RPL36P20, UNC93B6, ZPR1, PSMD10P2, CTD-2547L16.3, RP11-463H24.1, RP11-227H15.7,
PMM2P1, MRPL27, TRAPPC5, MTCYBP22, PLAAT3, BCLAF1P1, KCTD9P3, RPL18AP14, RPL26P34, OFD1P15Y, RP11-126M14.1, RPL7P2, RP5-935K16.2, RP11-341D18.6, DEFA4, RPL17P45, RP11-155G14.1, LGALS12, WDR83OS, KIR2DS1, AC104308.2, MMEL1, CISD1P1, RUBCNL, HSCB,
RPL23AP83, C1orf87, RP1-22N22.1, MRPL57, ARHGAP19-SLIT1, TOMM20P2, RP11-793K1.1, SEZ6L, PIP, HMGB1P17, OR9A4, ADORA3, AP000797.1, RAMAC, CD96, BATF3, RPS7P5, RP11-691N7.6, CEACAM4, GPX6, RPS3AP14, DOCK8, RP11-34E5.4, GPR65, NOP10,
IQCF1, MGST3, SPRR2B, RP11-389O22.5, APBB1IP, RPL7P27, RP11-151H2.3, RP1-102G20.2, RP11-558F24.2, TATDN3, KLF2P2, PIGFP2, CIB3, HSPE1P6, RP11-320A16.1, C12orf56, LRRC34, RPL23AP72, KCNJ2, RPL3P9, LARP1BP2, ARHGDIB, BLACE, NPM1P38, COQ10B
